Organism: Macaca mulatta
Source: Gene Ontology annotations
Aspect: molecular function
Evidence codes: IEA electronic annotation

Genes annotated directly (2):
- HDAC3 (histone deacetylase 3): enables, IEA
- HDAC2 (histone deacetylase 2): enables, IEA

GO term: protein de-2-hydroxyisobutyrylase activity
Catalysis of the reaction: H2O + N6-(2-hydroxyisobutanoyl)-L-lysyl-[protein] = 2-hydroxy-2-methylpropanoate + L-lysyl-[protein].
Identifier: GO:0160010
Parent terms: is a hydrolase activity, acting on carbon-nitrogen (but not peptide) bonds, in linear amides
